# T 0070907

Organism: Homo sapiens
Source: Harmonizome dataset CTD Gene-Chemical Interactions
Set type: chemical
Association: gene-chemical associations by manual literature curation
Measurement: association by literature curation

Genes (9):
- ADIPOQ (adiponectin, C1Q and collagen domain containing)
- CFD (complement factor D)
- IFNG (interferon gamma)
- IL2 (interleukin 2)
- INS (insulin)
- LIF (LIF interleukin 6 family cytokine)
- PPARG (peroxisome proliferator activated receptor gamma)
- STAT3 (signal transducer and activator of transcription 3)
- TNF (tumor necrosis factor)

Link: http://ctdbase.org/detail.go?type=chem&acc=C458508
